Organism: Caenorhabditis elegans
Source: WormBase anatomy annotations

Genes expressed here (3):
- dyf-5 (Serine/threonine-protein kinase dyf-5): uncertain, WBPaper00029264
- efn-4 (Ephrin-4): partial, WBPaper00005834
- elt-1 (GATA-type domain-containing protein;Transcription factor elt-1): WBPaper00042315

Structure: male tail seam cell
seam cell in male tail; does not fuse with main seam, does not make alae.
Identifier: WBbt:0006912
Parent terms: is a seam cell; is a male-specific; is a syncytium
